# lamina propria of upper vagina

Organism: Mus musculus
Source: Alliance of Genome Resources curated wild-type expression
Aspect: anatomical structure

The lamina propria of upper vagina (syn: mesenchymal layer of upper part of vagina) (TS:24-TS:27) is the connective tissue layer located between the epithelial layer and the muscular layer of the upper vagina. Marked by Amhr2 and Crabp1 at E17 (Abler et al, 2011).

Genes expressed here (48):
- Srd5a2 (steroid 5 alpha-reductase 2): (TS25, RNA in situ); (TS25, RNA in situ) PMID:21905163
- Pdgfrb (platelet derived growth factor receptor, beta polypeptide): (TS25, RNA in situ); (TS25, RNA in situ) PMID:21905163
- Wnt6 (WNT family member 6): (TS25, RNA in situ)
- Bmi1 (Bmi1 proto-oncogene, polycomb ring finger): (TS25, RNA in situ); (TS25, RNA in situ) PMID:21905163
- Etv1 (ets variant 1): (TS25, RNA in situ) PMID:21905163; (TS25, RNA in situ)
- Amhr2 (anti-Mullerian hormone type 2 receptor): (TS25, RNA in situ); (TS25, RNA in situ) PMID:21905163
- Itga4 (integrin alpha 4): (TS25, RNA in situ)
- Wnt5b (WNT family member 5B): (TS25, RNA in situ)
- Ilf3 (interleukin enhancer binding factor 3): (TS25, RNA in situ); (TS25, RNA in situ) PMID:21905163
- Mbd2 (methyl-CpG binding domain protein 2): (TS25, RNA in situ)
- Jag1 (jagged 1): (TS25, RNA in situ) PMID:21905163; (TS25, RNA in situ)
- Snai1 (snail family zinc finger 1): (TS25, RNA in situ); (TS25, RNA in situ) PMID:21905163
- Wnt9a (WNT family member 9A): (TS25, RNA in situ)
- Twist1 (twist basic helix-loop-helix transcription factor 1): (TS25, RNA in situ)
- Lef1 (lymphoid enhancer binding factor 1): (TS25, RNA in situ); (TS25, RNA in situ) PMID:21905163
- Snai2 (snail family zinc finger 2): (TS25, RNA in situ); (TS25, RNA in situ) PMID:21905163
- Rspo3 (R-spondin 3): (TS25, RNA in situ)
- Wnt3a (WNT family member 3A): (TS25, RNA in situ)
- Adgre1 (adhesion G protein-coupled receptor E1): (TS25, RNA in situ); (TS25, RNA in situ) PMID:21905163
- Ddr2 (discoidin domain receptor family, member 2): (TS25, RNA in situ); (TS25, RNA in situ) PMID:21905163
- Rspo4 (R-spondin 4): (TS25, RNA in situ)
- Fgf9 (fibroblast growth factor 9): (TS25, RNA in situ) PMID:21905163; (TS25, RNA in situ)
- Axin2 (axin 2): (TS25, RNA in situ)
- Wnt2 (WNT family member 2): (TS25, RNA in situ)
- Ror2 (receptor tyrosine kinase-like orphan receptor 2): (TS25, RNA in situ)
- Crabp1 (cellular retinoic acid binding protein I): (TS25, RNA in situ); (TS25, RNA in situ) PMID:21905163
- Actg2 (actin, gamma 2, smooth muscle, enteric): (TS25, RNA in situ)
- Bmp2 (bone morphogenetic protein 2): (TS25, RNA in situ) PMID:21905163; (TS25, RNA in situ)
- Wnt2b (wingless-type MMTV integration siteWNT): (TS25, RNA in situ)
- Twist2 (twist basic helix-loop-helix transcription factor 2): (TS25, RNA in situ); (TS25, RNA in situ) PMID:21905163
- Pelo (pelota mRNA surveillance and ribosome rescue factor): (TS25, RNA in situ) PMID:21905163; (TS25, RNA in situ)
- Dnmt1 (DNA methyltransferase 1): (TS25, RNA in situ) PMID:21905163; (TS25, RNA in situ); 2 more
- Rnf187 (ring finger protein 187): (TS25, RNA in situ) PMID:21905163; (TS25, RNA in situ)
- Itga6 (integrin alpha 6): (TS25, RNA in situ); (TS25, RNA in situ) PMID:21905163
- Wnt5a (WNT family member 5A): (TS25, RNA in situ)
- Zeb2 (zinc finger E-box binding homeobox 2): (TS25, RNA in situ); (TS25, RNA in situ) PMID:21905163
- Kdm1a (lysine (K)-specific demethylase 1A): (TS27, RNA in situ); (TS26, RNA in situ); 2 more
- Gata2 (GATA binding protein 2): (TS25, RNA in situ) PMID:21905163; (TS25, RNA in situ)
- Dnmt3a (DNA methyltransferase 3A): (TS25, RNA in situ); (TS25, RNA in situ) PMID:21905163; 2 more
- Fgf10 (fibroblast growth factor 10): (TS25, RNA in situ) PMID:21905163; (TS25, RNA in situ)
- Wt1 (WT1 transcription factor): (TS25, RNA in situ) PMID:21905163; (TS25, RNA in situ)
- Fzd7 (frizzled class receptor 7): (TS25, RNA in situ)
- Dnmt3b (DNA methyltransferase 3B): (TS27, RNA in situ); (TS26, RNA in situ)
- Wdr77 (WD repeat domain 77): (TS25, RNA in situ); (TS25, RNA in situ) PMID:21905163
- Wif1 (Wnt inhibitory factor 1): (TS25, RNA in situ)
- Mif (macrophage migration inhibitory factor (glycosylation-inhibiting factor)): (TS25, RNA in situ) PMID:21905163; (TS25, RNA in situ)
- Rspo1 (R-spondin 1): (TS25, RNA in situ)
- Ror1 (receptor tyrosine kinase-like orphan receptor 1): (TS25, RNA in situ) PMID:21905163; (TS25, RNA in situ)

Identifier: EMAPA:32272
Parent terms: is a female lower urogenital tract mesenchyme; part of upper vagina; part of lamina propria of vagina
